Organism: Homo sapiens
Source: DIANA-TarBase v9

Targets supported by HITS-CLIP (699):
GIGYF1, CCDC9, LIMK1, CDC42SE1, HUWE1, FMN2, SRRM2, BCAS4, CD47, SEZ6L2, GINS2, BRWD1, PSD3, SRSF4, AFG2A, BCAS3, MED24, USP32, SRGAP3, MALRD1, ARL8A, PTPRB, MICOS13, PPP1R15B, LMNB1,
GRIA2, ENSG00000260272, ATG2B, SBNO1, TUBA8, EDEM1, NRBP1, WWC1, PTPRD, ARNT, KIAA2013, UBE2Z, PLXNA1, C22orf39, EPN2, ANKRD46, BCL9, MAGED1, LRRC8A, TNPO3, CHMP4B, WDTC1, ACO2, SYP, KLHL15,
ANXA2, TRRAP, PRPF38B, SETDB1, ITGAV, PCNX1, FOSL1, MYH9, NOS1AP, SCAF8, TMTC3, ECT2, SDC3, CD44, SNAP91, DENND5A, NBR1, EYA4, PNPLA2, PYURF, MAN2A2, FASN, ENSG00000289027, RAB39B, ZNF821,
TTC7B, KLHL2, SYNM, HIPK2, AP1B1, RHOG, PSMB8, MTCL1, FAM168B, MDN1, ZEB2, PTPN4, WWTR1, FRAS1, FHIP1B, GNB1L, CHORDC1, MRPL38, SFSWAP, MTHFD1, EIF4EBP2, DYNLL2, SORT1, FBXO16, UBE2R2,
SETX, SEZ6, DIDO1, RAF1, RAVER1, HDLBP, SEC24C, ENSG00000285953, CTSD, PJA1, ZNF462, FUBP1, FLII, EPB41L2, CHD9, RAI1, PRRC2B, LIAS, MCRIP1, PITPNM3, ASAP1, RBM12, SLC1A6, PTPN9, SLC4A10,
BLTP2, PPP6R2, MRFAP1, PUM1, TNS1, ENSG00000268173, KDM2A, PTPRK, VWF, CNDP2, TMEM132D, CLSTN2, PRRC2C, CLIP1, SHC1, EIF3M, ETV5, GLI3, USP31, ADD1, CUL4A, SMG1, ENOSF1, TAP2, VSNL1,
IPO9, PLCG1, COPS7A, ADIPOR2, TRIM33, ENSG00000272410, ENSG00000288520, INA, TINAGL1, SLAIN1, THRAP3, ADNP, MUC5AC, SARS1, NUP188, XPO7, E2F3, FOCAD, MAP3K12, ATXN2, DEPTOR, CYCS, GPBP1L1, NFIB, MED13L,
HIPK3, PRODH, SUN2, STAU1, TEX14, ABCE1, KRIT1, TNRC6C, ZBTB17, SPATA6, NUP88, PER1, CNKSR3, RIMS1, SYNRG, TSPAN7, SDHAF2, UNC79, IQGAP1, SLN, RPRD2, WTAP, TMEM101, ENSG00000282034, RGP1,
PPM1D, PTBP1, FARSB, ERBB3, ADD2, AASS, MAN1A2, RNPEPL1, PLPPR4, CRTC3, SOX10, SNX12, TRIOBP, SMARCA4, ZNF777, ZFHX3, EIF3B, ZNF362, SMARCC2, TANC1, TATDN2, GABPB1, PHLDA3, STK40, VPS13D,
MAP6, EEA1, RAE1, MOAP1, POMT1, SEC61A1, GOLGB1, MEF2A, TSG101, ILF3, CDC42BPB, PAQR8, LZTS2, RPS6KC1, SPATA2, ANKRD17, NET1, TAF3, HNRNPK, TSC22D2, WASHC5, APEX1, CAPRIN1, NFE2L1, PRR14L,
IDH3G, BTBD1, ZNF592, CACNA1B, SRRM4, CSK, ASAP2, SNRNP200, SFT2D2, TULP4, ARHGAP26, HIRA, ZRANB2, STK10, SLC35A4, IQSEC1, TP53BP1, CCT7, PHIP, PTPN1, ZZZ3, ALG9, ACTG1, WARS1, KHDRBS3,
ZNF512, HYDIN, ATP6V0C, TIMM17B, LASP1, ZC2HC1A, INPP4B, MAP1B, SMARCC1, THAP4, ZFR, SRCAP, ENSG00000281938, SP4, RAB5IF, ARFGEF2, GUCY1A2, PIK3CB, UBE2H, MED10, ROCK1, ARHGEF12, ZNF780B, TRPS1, ULK2,
CHN1, ALDOA, GRB10, IARS1, H2BC8, TNFSF15, KANSL1, SYT5, LARP1, XPNPEP3, HECTD4, CCAR2, SLCO4A1, HES1, CLK2, RFX7, RPS16, CCND1, NOL4L, SOCS5, PIK3R2, FAM168A, LCOR, MEGF9, IVD,
ACP2, FAT2, WASF1, PARN, IPO7, NACC1, SMURF1, YTHDF3, TSC2, NANS, NKX6-2, FAM171A1, NISCH, SMPD4, UBAP2, ENSG00000250264, TBC1D1, ENDOD1, SRPRA, SCD, TTPAL, MAGI1, PCBP1, NONO, MTG1,
QSER1, MAN1B1, DNAJC6, NRF1, RYR2, HNRNPA0, KIDINS220, SLC7A8, YWHAG, ARHGAP32, SREBF2, CENPB, BCORL1, ARFGEF3, PIP4K2B, VPS33A, MED23, CNOT1, RTN1, RETREG2, NFYC, SF3B2, MKRN2, CREBBP, MADD,
C1orf56, GDF11, ARHGAP21, AKAP11, UBP1, KDM4A, ENSG00000254536, TBC1D9B, DST, MACO1, PHF12, EIF2S2, MAP1A, SMC1A, CSNK1D, CASKIN2, OS9, FLNB, DCP1B, NRXN1, ACTN1, NR1D1, ENSG00000261915, PLCB1, SMIM12,
TP53INP1, DUSP1, ENAH, PML, FLNA, NDRG3, CCDC177, HIVEP2, PLEC, ACTB, CSGALNACT1, TLE3, CAMK2G, PIGY, MAP2, RBM38, PHC1, PSMD7, NEURL4, FZR1, MAP7D2, NUDT21, NOVA2, SRPK2, L1CAM,
SOX5, ATP1B2, FAM217B, SPTAN1, ARF1, PXK, EFNA5, AKAP5, PNRC2, ITSN1, SSH2, SF1, RRBP1, LSM12, KMT2B, APP, KIF21A, WDR77, GLUL, SECISBP2, MEN1, DNAJB1, RREB1, ENC1, CHD8,
PPFIA2, WDR44, SLC35A5, PCGF2, KPNA3, VAT1, RHOT1, GATA3, PHYHIPL, ELAVL1, NUDT4B, NCAPD2, IKBKB, PREX1, NCOR1, ITGA5, FERMT1, ENSG00000288683, KAT6A, LRP6, GLCE, CAMK2A, ASTN1, BLTP1, SRP72,
PTK2, ELK4, TUBGCP4, TNRC6B, ZHX3, TBC1D24, MAPK3, ZNF532, WBP1L, UBE2N, RALY, SPTBN1, MRFAP1L1, SUPT6H, EXOC3, NHS, POGZ, ZBTB39, SYNE2, MYO5A, VDAC1, ME2, JUNB, ATP2C1, GPR107,
CDKL5, KDM3B, ANAPC10, ARHGAP44, NUP205, LRBA, SNW1, DAB2IP, EVI5, PIP4K2A, FAT4, EXD2, EDARADD, KCNJ10, SETD5, BRD2, SEC31B, CRBN, ATP1A1, MRTFB, RAB21, ENSG00000250644, PAX9, TOX4, AFF2,
NR2C2, EEIG1, NCOA1, LEMD2, ALDH18A1, ETV1, ITPK1, MAPK1, ANKRD33B, ZBTB5, HERPUD1, BLOC1S5, ENSG00000267303, RAB1B, EGR1, ASPH, PGAP6, CC2D1B, DLG5, HIVEP3, CELF1, ANKFY1, BRK1, SIX4, USP10,
ESYT2, MORF4L1, LENG8, PRDX2, FRYL, ASB8, GRAMD1A, PHKG1, MCM7, ERC2, DOP1B, ARHGEF10L, DYNC1H1, CDK14, FKBP15, BPTF, HIPK1, APBA1, CHD2, SCAI, USP20, C6orf52, NOP9, JAM2, STOML1,
LRP1, POU2F1, PLXDC2, PIP4K2C, EMC2, RUNX1T1, RSF1, ARHGAP31, RFC2, XBP1, KREMEN1, KIF5A, NEO1, LOC112694756, AKIRIN2, MYO1E, ENSG00000273217, ACSL6, PSMB3, DNAJC11, HSPA9, PAPPA, CKAP5, UBE2Q1, LAS1L,
LRRC41, TOPBP1, EP400, CCDC71, LRRN2, CGNL1, LRIF1, NUFIP2, GREB1, TPRG1L, GRIN1, MSH2, CASK, RSPRY1, GORASP2, ZFC3H1, GNAO1, PPP1R9B, MACF1, AMBRA1, CDK9, SEC31A, SLC12A5, DOCK4, PSME4,
BECN1, ESYT1, SEMA6A, CECR2, L3MBTL2, LTBP3, ASF1B, SON, KLHL5, STRN, NBEAL1, TERF2IP, LIFR, RPL4, NFIA, HIF1A, SRR, ACVR1B, AIP, DCAF5, FLNC, DIS3L, YY1AP1, IGF2R, GSTP1,
UBR5, OBI1, REPS1, DDX28, CENPO, SEC14L1, IRF2BPL, PRICKLE2, ABLIM2, CNTROB, ABR, RIOK3, KIF2A, HSPA12A, FBXW2, UCK2, ADARB1, BZW2, TLE4, DAAM1, DHX57, MMUT, ENSG00000285713, UBR2, HRAS,
PUM2, ADRM1, TJP1, RAPGEF6, RTF1, HNRNPUL1, NLGN3, CAMK1D, PRPF8, PTPRZ1, CADM2, KPNA4, RMND1, UBE2D2, PAWR, R3HDM1, EPHA6, TGIF2-RAB5IF, WIPF2, ING4, MGAT5, DDN, ARID1B, LRRC8B

Targets supported by HITS-CLIP, PAR-CLIP (26):
ATF2, CDCA4, CLTC, ERH, MSI2, PAFAH1B1, PAPOLA, PCDH1, PHF8, PRMT5, RARA, RPN1, RYBP, SCAMP3, SEH1L, SLC25A44, TBCB, TMEM214, UBTF, VAV2, WNK1, YTHDF1, ZBTB20, ZBTB4, ZC3H10,
ZFP36L1

Targets supported by PAR-CLIP (186):
NF2 ENSG00000284292 TMEM82 MBD3 RACK1 FMNL3 GTF3C3 SCAF11 CEP78 EMID1 MFAP1 CREB1 DHX29 MBNL1 H2AC14 TRIM2 TET3 TGIF2 TMTC2 POU2F2 USF3 MYO1G ARF6 HIST2H2AA3 NXF1
NCEH1 TET1 HOXB5 CCNB1 RBM27 DESI1 MEA1 RCOR1 MRPL19 ILF2 TRIM67 TCF20 CDC42EP2 HSPH1 SERPINB9 TCEANC2 CHRND KCNK1 CCDC51 COPZ1 PSMB6 IDH3A EIF4G2 BCL2L11 ZNF227
YTHDC1 SHMT2 DUSP15 CELF3 ADGRG1 NR4A1 ATXN1L NOTCH2 VKORC1L1 MARS1 ESPL1 EIF3A GLE1 RNF38 EEF2 SNX3 CCR5 N4BP2L2 NKRF MT-ND5 CALM3 MAP3K7 MGA MBD5 CNOT11
ZNF212 DOCK10 ELL2 HECTD1 DCAF7 AP1G1 NR6A1 MKNK2 TCF12 TAOK1 HNRNPU IPO8 NUMA1 KMT2C ARMC1 MARCHF9 CAPRIN2 ZNF207 UBAP2L SESN1 WDR45 SRSF7 THYN1 URB2 SYNCRIP
MXD1 EAPP DDX5 ATP5MJ LATS1 H2BC9 MNT CRYBG1 MED1 LEPROTL1 USP9X TENT4B RPS8 MBD6 PIEZO1 IGF1R SLC38A12 KDM5C SCRIB CDK13 BAZ2A KANSL3 BCLAF1 PRKDC BAZ1B
HMGB2 MLEC RBM33 NEU3 MRPL39 KCNJ2 ZNF609 SHISA9 SMIM15 BLOC1S2 KBTBD2 PRRC2A CHUK MDFIC CDC6 SYMPK IRF4 TMEM245 DMD SOX4 EXOC7 RAB14 UBN1 GSK3B CTRL
TMEM170A MAPKBP1 ANKRD12 NSD2 PAK2 KIFBP USP3 NUP54 SLC39A10 ATG9A MOB3A TTN CELSR1 AHCYL2 KDM4B B4GALT3 SP6 PSMG2 RICTOR AEBP2 MCRS1 KHDRBS1 NPTX1 AHNAK ADAM9
MAML1 DYRK2 RORA ZNF445 CCNT1 EEF1E1 POLR2I RC3H2 TXNDC16 CKLF-CMTM1 BRSK2

microRNA: hsa-miR-185-3p
